Organism: Homo sapiens
Source: miEAA, NPInter mature

microRNAs (10):
hsa-miR-4319 hsa-miR-4305 hsa-miR-125a-3p hsa-miR-509-3p hsa-miR-1253 hsa-miR-1270 hsa-miR-125b-1-3p hsa-miR-544b hsa-miR-19a-3p hsa-miR-19b-1-5p

microRNA set: LRRK2
